GO Molecular Function Annotations
Organism: Homo sapiens
Source: Harmonizome
curated annotations of genes with molecular functions

## mitochondrial light strand promoter anti-sense binding
Interacting selectively and non-covalently with the anti-sense strand of the light strand promoter, a promoter located on the light, or cytosine-rich, strand of mitochondrial DNA. (Gene Ontology, GO_0070361)
Genes: LONP1

## mismatch base pair dna n-glycosylase activity
Catalysis of the removal of single bases present in mismatches by the cleavage the N-C1' glycosidic bond between the target damaged DNA base and the deoxyribose sugar. The reaction releases a free base and leaves an apurinic/apyrimidinic (AP) site. (Gene Ontology, GO_0000700)
Genes: MBD4, PCNA, TDG

## corticotropin-releasing hormone receptor 1 binding
Interacting selectively and non-covalently with the corticotropin-releasing hormone receptor 1 (CRHR1). CRHR1 is the major subtype in the pituitary corticotroph, and mediates the stimulatory actions of corticotropin-releasing hormone on corticotropin hormone secretion. CRHR1 are also located in cortical areas of the brain, cerebellum and limbic system. (Gene Ontology, GO_0051430)
Genes: CRH, GNAO1, GNAS, UCN

## long-chain-alcohol o-fatty-acyltransferase activity
Catalysis of the reaction: a long-chain-alcohol + acyl-CoA = a long-chain ester + CoA. (Gene Ontology, GO_0047196)
Genes: AWAT1, AWAT2

## atp-dependent 5'-3' rna helicase activity
Catalysis of the reaction: ATP + H2O = ADP + phosphate; this reaction drives the unwinding of an RNA helix in the direction 5' to 3'. (Gene Ontology, GO_0032575)
Genes: IGHMBP2

## 3'-5' rna helicase activity
Catalysis of the unwinding of an RNA helix in the direction 3' to 5'. (Gene Ontology, GO_0034458)
Genes: SUPV3L1

## oxidoreductase activity, acting on the ch-oh group of donors, cytochrome as acceptor
Catalysis of an oxidation-reduction (redox) reaction in which a CH-OH group acts as a hydrogen or electron donor and reduces a cytochrome molecule. (Gene Ontology, GO_0016898)
Genes: LDHD

## 13-prostaglandin reductase activity
Catalysis of the reaction: 15-keto-prostaglandin + NAD(P)H + H+ -> 13,14-dihydro-15-keto-prostaglandin + NAD(P)+. This reaction is the reduction of 15-keto-prostaglandin. (Gene Ontology, GO_0036132)
Genes: PTGR1, PTGR2

## low-affinity basic amino acid transmembrane transporter activity
Catalysis of the transfer of basic amino acids from one side of a membrane to the other. Basic amino acids have a pH above 7. In low-affinity transport the transporter is able to bind the solute only if it is present at very high concentrations. (Gene Ontology, GO_0097625)
Genes: SLC7A2

## udp-galactose:glucosylceramide beta-1,4-galactosyltransferase activity
Catalysis of the reaction: UDP-D-galactose + a glucosylceramide = a lactosylceramide + uridine-5'-diphosphate. The glucosylceramide has sphinganine as the long chain base. (Gene Ontology, GO_0008489)
Genes: UGT8

## lipoyl(octanoyl) transferase activity
Catalysis of the reaction: octanoyl-[acyl-carrier protein] + protein = protein N6-(octanoyl)lysine + acyl-carrier protein. (Gene Ontology, GO_0033819)
Genes: LIPT2

## trans-1,2-dihydrobenzene-1,2-diol dehydrogenase activity
Catalysis of the reaction: NADP+ + trans-1,2-dihydrobenzene-1,2-diol = NADPH + catechol. (Gene Ontology, GO_0047115)
Genes: AKR1C1, AKR1C2, AKR1C3, DHDH

## transforming growth factor beta receptor, inhibitory cytoplasmic mediator activity
A TGF-beta cytoplasmic mediator that inhibits the signaling function of common-partner and pathway-specific mediators. (Gene Ontology, GO_0030617)
Genes: SMAD6, SMAD7

## neuroligin family protein binding
Interacting selectively and non-covalently with a member of the neuroligin protein family, neuronal cell surface proteins that mediate synapse formation. (Gene Ontology, GO_0097109)
Genes: NRXN1, NRXN2, NRXN3

## sodium-independent organic anion transmembrane transporter activity
Catalysis of the transfer of organic anions from one side of a membrane to the other, in a sodium independent manner. (Gene Ontology, GO_0015347)
Genes: SLC22A11, SLC22A6, SLC22A7, SLC22A9, SLCO1B1, SLCO2B1

## hydrolase activity, acting on acid carbon-carbon bonds
Catalysis of the hydrolysis of any acid carbon-carbon bond. (Gene Ontology, GO_0016822)
Genes: FAH, FAHD1, KYNU

## prostaglandin transmembrane transporter activity
Catalysis of the transfer of prostaglandins from one side of the membrane to the other. A prostaglandin is any of a group of biologically active metabolites which contain a cyclopentane ring due to the formation of a bond between two carbons of a fatty acid. They have a wide range of biological activities. (Gene Ontology, GO_0015132)
Genes: SLCO2A1

## site-specific endodeoxyribonuclease activity, specific for altered base
Catalysis of the hydrolysis of ester linkages at specific sites within a deoxyribonucleic acid molecule by creating internal breaks. (Gene Ontology, GO_0016890)
Genes: APEX1, DNA2

## growth hormone-releasing hormone receptor activity
Combining with growth hormone-releasing hormone to initiate a change in cell activity. (Gene Ontology, GO_0016520)
Genes: GHRHR, GHSR, MLNR, TAPT1

## o-phospho-l-serine:2-oxoglutarate aminotransferase activity
Catalysis of the reaction: O-phospho-L-serine + 2-oxoglutarate = 3-phosphonooxypyruvate + L-glutamate. (Gene Ontology, GO_0004648)
Genes: PSAT1

## phosphatidylinositol-4,5-bisphosphate 4-phosphatase activity
Catalysis of the reaction: 1-phosphatidyl-myo-inositol 4,5-bisphosphate + H2O = 1-phosphatidyl-1D-myo-inositol 3-phosphate + phosphate. (Gene Ontology, GO_0034597)
Genes: INPP4A, INPP4B

## type 1 hypocretin receptor binding
Interacting selectively and non-covalently with a type 1 hypocretin receptor. (Gene Ontology, GO_0031771)
Genes: HCRT

## lysine n-acetyltransferase activity, acting on acetyl phosphate as donor
Catalysis of the reaction: acetyl phosphate + L-lysine = phosphate + N6-acetyl-L-lysine. (Gene Ontology, GO_0004468)
Genes: EP300, ESCO2, KAT2B, NAT8, NAT8B

## phosphatidylinositol bisphosphate kinase activity
Catalysis of the reaction: ATP + a phosphatidylinositol bisphosphate = ADP + a phosphatidylinositol trisphosphate. (Gene Ontology, GO_0052813)
Genes: PIK3CA, PIK3CB, PIK3CD, PIK3CG, PIK3R6

## cytosine c-5 dna demethylase activity
Catalysis of the reaction: methyl-dCpdG DNA + H2O = dCpdG DNA + methanol. This reaction is the hydrolytic removal of the methyl group on the 5 position of cytosine in DNA. (Gene Ontology, GO_0051747)
Genes: ALKBH2, ALKBH3

## dna-3-methylguanine glycosylase activity
Catalysis of the reaction: DNA containing 3-methylguanine + H2O = DNA with abasic site + 3-methylguanine. This reaction is the hydrolysis of DNA by cleavage of the N-C1' glycosidic bond between the damaged DNA 3-methylguanine and the deoxyribose sugar to remove the 3-methylguanine, leaving an abasic site. (Gene Ontology, GO_0052822)
Genes: MPG

## histone demethylase activity (h3-monomethyl-k4 specific)
Catalysis of the reaction: histone H3 N6-methyl-L-lysine (position 4) + O2 + FAD + H2O = histone H3 L-lysine (position 4) + H2O2 + formaldehyde + FADH2. This reaction is the removal of a methyl group from monomethylated lysine at position 4 of the histone H3 protein. (Gene Ontology, GO_0034649)
Genes: KDM1B

## prostaglandin d2 11-ketoreductase activity
Catalysis of the reaction: prostaglandin D2 + H+ + NADPH -> 11-epi-prostaglandin F2alpha + NADP+. (Gene Ontology, GO_0036131)
Genes: AKR1C3

## intronic transcription regulatory region sequence-specific dna binding
Interacting selectively and non-covalently with an intronic DNA sequence that regulates the transcription of the transcript it is contained within. (Gene Ontology, GO_0001161)
Genes: GRHL2, HSF1, HSF2, NKX2-1, SMYD3, ZNF350

## 5-hydroxy-6e,8z,11z,14z-icosatetraenoic acid binding
Interacting selectively and non-covalently with 5-hydroxy-6E,8Z,11Z,14Z-icosatetraenoic acid, a straight-chain fatty acid with twenty carbon atoms and four double bonds. (Gene Ontology, GO_0050647)
Genes: OXER1

